Organism: Caenorhabditis elegans
Source: Alliance of Genome Resources disease annotations
Evidence codes: IEA electronic annotation

Associated genes (1):
- sax-3 (Protein sax-3): implicated via orthology, IEA based on ROBO1 (Hsa)

Disease: autosomal recessive congenital nystagmus
A congenital nystagmus characterized by autosomal recessive inheritance.
Identifier: DOID:0111797
Synonyms: congenital motor nystagmus, autosomal recessive
Parent terms: is a autosomal recessive disease; is a congenital nystagmus
Child terms with annotated genes: autosomal recessive congenital nystagmus 8 (1)
